Anti-granulocyte-macrophage colony stimulating factor antibody positivity
Homo sapiens, Human Phenotype Ontology gene annotations

The presence of autoantibodies in the serum that react against granulocyte-macrophage colony stimulating factor.

Identifier: HP:0020050
Synonyms: Anti-GM-CSF antibody positivity
Parent terms: is a Autoimmune antibody positivity

Genes in whose patients this phenotype was looked for and not seen (1):
- CSF2RB (colony stimulating factor 2 receptor subunit beta): surfactant metabolism dysfunction, pulmonary, 5 (OMIM:614370, 0/1)
